cytidylate kinase activity (GO:0004127)
Homo sapiens, miEAA, GO Annotations indirect mature

microRNAs (51):
hsa-miR-520e-3p, hsa-miR-520a-3p, hsa-miR-143-3p, hsa-miR-17-5p, hsa-miR-192-5p, hsa-miR-3171, hsa-miR-590-3p, hsa-miR-101-5p, hsa-miR-519c-3p, hsa-miR-520d-3p, hsa-miR-4691-3p, hsa-miR-16-5p, hsa-miR-4770, hsa-miR-494-3p, hsa-miR-10b-5p, hsa-miR-302a-3p, hsa-miR-519d-3p, hsa-miR-374b-5p, hsa-miR-302e, hsa-miR-18b-3p, hsa-miR-302d-3p, hsa-miR-93-5p, hsa-miR-335-5p, hsa-miR-519a-3p, hsa-miR-3157-3p,
hsa-miR-302c-3p, hsa-miR-874-3p, hsa-miR-215-5p, hsa-miR-302b-3p, hsa-miR-20b-5p, hsa-miR-34a-5p, hsa-miR-4703-3p, hsa-miR-219b-3p, hsa-miR-7852-3p, hsa-miR-130b-3p, hsa-miR-4708-5p, hsa-miR-26b-5p, hsa-miR-106b-5p, hsa-miR-512-3p, hsa-miR-373-3p, hsa-miR-3177-5p, hsa-miR-520c-3p, hsa-miR-10a-5p, hsa-miR-484, hsa-miR-372-3p, hsa-miR-944, hsa-miR-4725-5p, hsa-miR-6088, hsa-miR-519b-3p, hsa-miR-520b-3p,
hsa-miR-20a-5p
